Gene group: G protein-coupled receptor kinase family (GRK)
Species: Homo sapiens
Database: HGNC gene groups
Description: The G protein–coupled receptor kinases (GRKs) are a family of serine/threonine protein kinases that phosphorylate agonist-bound, or activated, G protein–coupled receptors (GPCRs) as their primary substrates. References: PMID:9759500, PMID:33806476.
Identifier: HGNC group 3487
Parent terms: subgroup of AGC family kinases

Members (7):
GRK1, GRK5, GRK4, GRK7, GRK3, GRK6, GRK2
